GO term: thiamine diphosphate metabolic process
Species: Rattus norvegicus
Database: Gene Ontology annotations
Description: The chemical reactions and pathways involving thiamine diphosphate, a derivative of thiamine (vitamin B1) which acts as a coenzyme in a range of processes including the Krebs cycle.
Identifier: GO:0042357
Synonyms: thiamin diphosphate metabolic process; thiamin diphosphate metabolism; thiamin pyrophosphate metabolic process; thiamin pyrophosphate metabolism; thiamine diphosphate metabolism; thiamine pyrophosphate metabolic process
Parent terms: is a organophosphate metabolic process; is a thiamine-containing compound metabolic process
Child terms with annotated genes: thiamine diphosphate biosynthetic process (6)
Aspect: biological process
Evidence codes: IBA biological aspect of ancestor; ISO sequence orthology; ISS sequence or structural similarity

Genes annotated directly (1):
- Thtpa (thiamine triphosphatase): involved in, ISS; IBA; ISO

Further genes annotated to more specific terms (5):
- Slc25a19l1 (solute carrier family 25 member 19 like 1)
- Slc19a3 (solute carrier family 19 member 3)
- Slc19a2 (solute carrier family 19 member 2)
- Tpk1 (thiamin pyrophosphokinase 1)
- Slc25a19 (solute carrier family 25 member 19)
